GO term: homeostasis of number of cells
Species: Gallus gallus
Database: Gene Ontology annotations
Description: Any biological process involved in the maintenance of the steady-state number of cells within a population of cells.
Identifier: GO:0048872
Synonyms: cell population homeostasis; homeostasis of cell number
Parent terms: is a multicellular organismal-level homeostasis
Child terms with annotated genes: leukocyte homeostasis (17); myeloid cell homeostasis (44); intestinal stem cell homeostasis (3); homeostasis of number of cells within a tissue (6); host-mediated modulation of intestinal microbiota composition (4); hematopoietic stem cell homeostasis (5)
Aspect: biological process
Evidence codes: IEA electronic annotation

Genes annotated directly (1):
- VPS54 (VPS54 subunit of GARP complex): involved in, IEA

Further genes annotated to more specific terms (72):
- A0A3Q2TUG5
- A0A8V0XN35
- ABCB10 (ATP binding cassette subfamily B member 10)
- ACE (angiotensin I converting enzyme)
- ANXA1 (annexin A1)
- BAP1 (BRCA1 associated protein 1)
- BCL6 (BCL6 transcription repressor)
- BIRC8 (baculoviral IAP repeat containing 8)
- CARD9 (caspase recruitment domain family member 9)
- CCN3 (cellular communication network factor 3)
- CDIN1 (CDAN1 interacting nuclease 1)
- CDK5RAP3 (CDK5 regulatory subunit associated protein 3)
- DMTN (dematin actin binding protein)
- DYRK3 (dual specificity tyrosine phosphorylation regulated kinase 3)
- FADD (Fas associated via death domain)
- FAM210B (family with sequence similarity 210 member B)
- FAS (Fas cell surface death receptor)
- FOXN1 (forkhead box N1)
- HBA1 (hemoglobin subunit alpha 1)
- HBAD (hemoglobin alpha, subunit D)
- HBB
- HBBR (hemoglobin beta, subunit rho)
- HBE (hemoglobin subunit epsilon)
- HBE1 (hemoglobin subunit epsilon 1)
- HBZ (hemoglobin subunit zeta)
- HEATR3 (HEAT repeat containing 3)
- HMOX1 (heme oxygenase 1)
- HSPA9 (heat shock protein family A (Hsp70) member 9)
- IKZF1 (IKAROS family zinc finger 1)
- JAK2 (Janus kinase 2)
- KCNQ1 (potassium voltage-gated channel subfamily Q member 1)
- KIT (KIT proto-oncogene, receptor tyrosine kinase)
- KMT2E (lysine methyltransferase 2E)
- LGALS2 (galectin 2)
- LPCAT3 (lysophosphatidylcholine acyltransferase 3)
- LRRC19 (leucine rich repeat containing 19)
- LYAR (Ly1 antibody reactive)
- MED1 (mediator complex subunit 1)
- MFHAS1 (malignant fibrous histiocytoma amplified sequence 1)
- MTHFD1 (methylenetetrahydrofolate dehydrogenase, cyclohydrolase and formyltetrahydrofolate synthetase 1)
- MYB (MYB proto-oncogene, transcription factor)
- NAPEPLD (N-acyl phosphatidylethanolamine phospholipase D)
- NCKAP1L (NCK associated protein 1 like)
- NEMP1 (nuclear envelope integral membrane protein 1)
- NFKBIZ (NFKB inhibitor zeta)
- NOS3 (nitric oxide synthase 3)
- NOTCH1 (notch 1)
- PLA2G10 (phospholipase A2 group X)
- PPP2CA (protein phosphatase 2 catalytic subunit alpha)
- RACGAP1 (Rac GTPase activating protein 1)
- RPS24 (ribosomal protein S24)
- SERPINB10B (serpin peptidase inhibitor, clade B (ovalbumin), member 10 B)
- SH2B3 (SH2B adaptor protein 3)
- SHH (sonic hedgehog)
- SIVA1 (SIVA1 apoptosis inducing factor)
- SLC15A4 (solute carrier family 15 member 4)
- SLC25A38 (solute carrier family 25 member 38)
- SLC25A40 (solute carrier family 25 member 40)
- SOX9 (SRY-box 9)
- ST6GALNAC1 (ST6 N-acetylgalactosaminide alpha-2,6-sialyltransferase 1)
- TATDN3 (TatD DNase domain containing 3)
- TMEM63B (transmembrane protein 63B)
- TNFAIP3 (TNF alpha induced protein 3)
- TNFRSF13B (TNF receptor superfamily member 13B)
- UBA5 (ubiquitin like modifier activating enzyme 5)
- UBAP2 (ubiquitin associated protein 2)
- UBAP2L (ubiquitin associated protein 2 like)
- UBAP2L2 (ubiquitin associated protein 2 like 2)
- UFL1 (UFM1 specific ligase 1)
- WDR37 (WD repeat domain 37)
- XKR8 (XK related 8)
- ZFPM1 (zinc finger protein, FOG family member 1)
